GO term: ketohexokinase activity
Species: Mus musculus
Database: Gene Ontology annotations
Description: Catalysis of the reaction: ATP + D-fructose = ADP + D-fructose 1-phosphate.
Identifier: GO:0004454
Parent terms: is a phosphotransferase activity, alcohol group as acceptor; is a carbohydrate kinase activity
Aspect: molecular function
Evidence codes: IBA biological aspect of ancestor; IDA direct assay; IEA electronic annotation; IMP mutant phenotype; ISO sequence orthology; ISS sequence or structural similarity

Genes annotated directly (1):
- Khk (ketohexokinase): enables, IDA (occurs in liver) PMID:15652177; IDA (occurs in liver) PMID:20841500; IDA (occurs in liver) PMID:22371574; IMP PMID:28194018; 5 more
